Organism: Homo sapiens
Source: Harmonizome dataset NURSA Protein Complexes
Set type: protein complex
Association: protein-protein complex associations by identification of protein in complex recovered using IP-MS
Measurement: protein complex by immuno-precipitation followed by mass spectrometry

Genes (284):
EWSR1, MDC1, IQGAP1, H2AC8, RPL23A, PUF60, DDX3Y, POLR1G, FIS1, PRPF19, PSMC6, API5, DHX9, JUP, DDX46, PTPN21, ZFC3H1, SMARCB1, WIZ, SRRM2, MAD1L1, GATAD2A, HSPA1B, FUS, RPS3,
ZC3H18, TOPBP1, FOXP2, MTA1, RAD9A, RPL21, TOP2B, U2AF1, SLTM, HSP90AB1, RUVBL1, OCRL, C4B, ARFGAP3, VIM, EFTUD2, CCAR1, HIRA, HNRNPA0, DCAF7, GTF3C2, S100A7, XRCC6, EXOSC8, DDX52,
CHD4, WDR82, S100A9, TAF15, MORC2, NPM1, ALYREF, IGFBP3, GTF3C5, SP1, POLDIP3, H4C16, EXOSC6, KIF11, RBM39, KLC3, CNOT9, TPX2, GTF2I, FLYWCH2, NUDT21, RPS18, SYMPK, SMC2, RPL7A,
SCAF4, KIFC1, CPSF7, DHX15, SIN3A, RAD1, RBM25, AHNAK, TBL3, HNRNPAB, PHF8, SF3B3, NDRG1, NOLC1, EEF1A2, MED14, FLNA, LMNA, RACGAP1, SEPTIN7, SNRNP200, YWHAG, GAPDH, XPO1, RPLP0,
YWHAZ, BABAM1, GTSE1, EIF4A1, DMD, PSPC1, LARS1, UBTF, HSP90B1, SNRPB2, PCBP2, U2AF2, ELOC, KPNB1, PRDX2, TBC1D2, WDR5, DCD, BARD1, DIDO1, HUS1, HSPA6, SMC3, SMC1A, EIF5B,
TRIP13, FABP5, HCFC1, CLTC, KGD4, RPS27A, LYZ, HNRNPK, TPR, HLTF, KIF2C, ARHGEF2, RPL19, RPL7, CHMP2A, RAD17, H1-3, SNRPN, CPSF6, EPB41L2, PBRM1, ANXA2, SPAG5, RFC3, SFPQ,
POLR2H, SNRNP40, DDX5, PRC1, SMARCA5, ANAPC4, PCBP1, CDC5L, TOP1, EEF1A1, NUP160, PCDH15, EIF2S1, HSPA5, RFC2, EIF4A2, SRP14, RPS2, COPZ1, VARS1, RPL27, HNRNPH2, ACTL6A, KLHL7, RAD50,
SEPTIN9, PRPF40A, MTA2, RRM2, RPLP1, HNRNPM, WRNIP1, RPL8, BTBD10, ZFR, TUBA3E, POLR1A, NONO, BRD2, RBMXL1, TUBB, CAPRIN1, HNRNPA2B1, RPS13, PARP1, ARID5A, HNRNPU, RPS19, TOP2A, HNRNPD,
ZNF280D, HNRNPA3, RUVBL2, PYCR1, MSH2, CNN2, KLC1, EEF1G, MAGED2, CHD8, HSPA8, MBD3, HNRNPA1, MARS1, SART1, IARS1, YWHAE, CCT6A, CTNND1, DYNC1H1, YWHAB, CLASP1, H2BC10, PRKDC, RPRD2,
NTPCR, PRPF8, RAVER1, RFC4, DDB1, DIAPH3, SMARCC2, OGDH, TP53BP1, OGDHL, NUP153, TAF10, MTREX, TUBA1B, DSP, MATR3, SCAF11, EXOSC4, CDK13, CLASP2, HMGA1, ACTB, PDXDC1, PPP1R10, PLOD1,
DDX17, ZNF517, DNM2, SYDE1, MKI67, TCOF1, DLST, KIF23, NIBAN2, HDAC1, RRBP1, HRNR, HNRNPR, EIF4A3, RIF1, CLTCL1, AOPEP, RCN1, CDC42EP4, SYNCRIP, SF3A1, ANLN, HSP90AA1, RFC5, DDX23,
CSTA, TARDBP, ACTC1, RPS4Y1, EEF1D, NUMA1, SEPTIN2, BCAS2, SF3B1

Gene list: BL3893 (RAD9A)
